Compound: DL-PHENYLALANINE
Species: Homo sapiens
Database: DSigDB
Evidence: text mining of abstracts

Genes named with it (96):
- PLXNA3 (plexin A3): PMID 21978770, 23378099, 21822580, 22191466, 24641104, 21036374
- HPD (4-hydroxyphenylpyruvate dioxygenase): PMID 19763869, 23620802, 22687740, 23637972, 20800233, 24617758
- GPX1 (glutathione peroxidase 1): PMID 21191647, 20643147, 22108244, 20226470, 21400619, 24488205
- EPHB2 (EPH receptor B2): PMID 24751667, 23997214, 22065579, 24053798, 23863167
- ATP1B1 (ATPase Na+/K+ transporting subunit beta 1): PMID 21234594, 21884706, 22288197, 25050622, 22074182, 21234650
- AAVS1 (adeno-associated virus integration site 1): PMID 23830234, 21197588, 20151201, 19916803, 22011645, 23637972
- AATF (apoptosis antagonizing transcription factor): PMID 23353050, 20347727, 21530486, 21364766, 21364766, 24967377
- CBFA2T2 (CBFA2/RUNX1 partner transcriptional co-repressor 2): PMID 20392263, 24470255, 21952831, 24804907, 21725367, 19874421
- POMC (proopiomelanocortin): PMID 20689735, 20193713, 19874316, 23742269, 21220129, 22177013
- GCG (glucagon): PMID 23984046, 24997604, 22607113, 21209017, 21209017, 20483198
- KRT10 (keratin 10): PMID 22117549, 21706042, 22382357, 22634870, 22215855
- SLC7A1 (solute carrier family 7 member 1): PMID 23818262, 23232760, 20375009, 23708508, 22108244, 21757020
- IGHV3-16 (immunoglobulin heavy variable 3-16 (non-functional)): PMID 21642471, 21303221, 21303221, 21303221, 20920954, 20920954
- CAV3 (caveolin 3): PMID 21804187, 21804187, 19847421, 22505999, 21382479
- EIF4EBP1 (eukaryotic translation initiation factor 4E binding protein 1): PMID 21104105, 20804462, 22357161, 25020061, 20473536, 23438435
- RHO (rhodopsin): PMID 21045809, 21597614, 22011645, 23560080, 23219290, 21130816
- LEP (leptin): PMID 20086094, 22052204, 23820242, 20448142, 20076942, 22252010
- JAK2 (Janus kinase 2): PMID 22416081, 20434300, 21243496, 23537216, 23537216, 20013324
- PHETA1 (PH domain containing endocytic trafficking adaptor 1): PMID 22356686, 22471215, 24641104, 21666675, 20013324, 20431819
- IGFBP1 (insulin like growth factor binding protein 1): PMID 21914669, 20651458, 22052204, 21799000, 22607113, 20076942
- APOBEC3B (apolipoprotein B mRNA editing enzyme catalytic subunit 3B): PMID 23801378, 23803409, 23803409, 23803409, 24053636, 25045520
- IL4I1 (interleukin 4 induced 1): PMID 21469114, 21456553, 23355881, 22326581, 20683900, 24211040
- APP (amyloid beta precursor protein): PMID 21464208, 21029479, 24086696, 21967108, 21967108
- AURKB (aurora kinase B): PMID 24194533, 20586715, 21775557, 20581041, 20815814, 22207134
- CYCS (cytochrome c, somatic): PMID 21230773, 24460183, 22540335, 20447694, 22099451, 20235118
- SHBG (sex hormone binding globulin): PMID 21632541, 23994361, 24821597, 21185791, 21938908, 24077723
- CYP2C8 (cytochrome P450 family 2 subfamily C member 8): PMID 20013305, 20013305, 21680215, 21680215, 23819932, 20233948
- CASP3 (caspase 3): PMID 20936793, 20636378, 21904247, 20519362, 22108244, 22967814
- TRAF3 (TNF receptor associated factor 3): PMID 23883194, 22526243, 23115232, 22074182, 23997214, 23331026
- OPTN (optineurin): PMID 21444776, 20423679, 22579978, 21644818, 21219472, 23355385
- CYP2B6 (cytochrome P450 family 2 subfamily B member 6): PMID 22208531, 22208531, 22349230, 20078084, 21680215, 21400620
- MAPK3 (mitogen-activated protein kinase 3): PMID 20711498, 20460647, 24750014, 22375015, 24751667, 21946115
- ABCC10 (ATP binding cassette subfamily C member 10): PMID 20687133, 21411740, 23380248, 22973227, 24945463, 20667826
- TYR (tyrosinase): PMID 22230253, 20345903, 25071597, 23305929, 23403028, 25074014
- ATN1 (atrophin 1): PMID 24497712, 21937252, 23145144, 20458544, 22832064, 24321061
- IL2 (interleukin 2): PMID 20144186, 22326581, 22326581, 22326581, 23293025, 24211040
- IL3 (interleukin 3): PMID 22416081, 20595514, 24751667, 20013324, 20587663, 21508089
- PAGR1 (PAXIP1 associated glutamate rich protein 1): PMID 19952740, 19952740, 20876097, 20949125, 20302291
- EGF (epidermal growth factor): PMID 23337816, 20837704, 20375009, 21866565, 21866565, 21725367
- PTK2B (protein tyrosine kinase 2 beta): PMID 21148113, 21289204, 22581256, 24900862, 23255608, 24168310
- SLC7A5 (solute carrier family 7 member 5): PMID 21770378, 24137801, 23564153, 23825558, 21220129, 21492778
- CYGB (cytoglobin): PMID 22192329, 22941045, 22923580, 23797010, 22208531, 20013305
- PRDX2 (peroxiredoxin 2): PMID 22973227, 20211729, 21790806, 25034251, 21674189, 22937002
- APRT (adenine phosphoribosyltransferase): PMID 24444799, 21082706, 24416461, 21605007, 24966532
- BBS9 (Bardet-Biedl syndrome 9): PMID 22807357, 24183885, 20437228, 22101423, 24861758, 22120013
- LNPEP (leucyl and cystinyl aminopeptidase): PMID 24753180, 22224402, 22018098, 22018098, 23745966, 20463420
- NPHS1 (NPHS1 adhesion molecule, nephrin): PMID 21194956, 22218994, 21757020, 20025220, 22477801, 22718751
- IL6 (interleukin 6): PMID 23324083, 20528773, 20636378, 21644818, 20694980, 20443077
- KIT (KIT proto-oncogene, receptor tyrosine kinase): PMID 20595514, 20595514, 24284075, 23803604, 23803604, 23803604
- CYREN (cell cycle regulator of NHEJ): PMID 23430807, 24068375, 24222493, 24949052, 24726436, 21035183
- SLC43A2 (solute carrier family 43 member 2): PMID 23575215, 21492778, 19755569, 19755569, 21048841, 24056108
- KRIT1 (KRIT1 ankyrin repeat containing): PMID 22280780, 20734112, 23692958, 20401735, 20355097, 22458599
- INS (insulin): PMID 22675475, 21473587, 22948902, 21880795, 24598676, 23984046
- CYLD (CYLD lysine 63 deubiquitinase): PMID 22532500, 24263409, 23506527, 23442313, 20458401, 21995651
- AGFG2 (ArfGAP with FG repeats 2): PMID 24806932, 21961597, 22454507, 23264634, 23264634, 22623767
- DHFR (dihydrofolate reductase): PMID 23568807, 24152169, 24152169, 21508089, 21487017, 21867484
- CSN2 (casein beta): PMID 21660490, 22330017, 22624117, 22472284, 25038668, 21917635
- MPO (myeloperoxidase): PMID 20138686, 24126915, 22540335, 24348138, 20221545, 23708508
- HTR4 (5-hydroxytryptamine receptor 4): PMID 24900840, 23801570, 23804019, 23804019, 21152561
- TP53 (tumor protein p53): PMID 21280026, 21280026, 21881678, 19917604, 24100332, 24100332
- ALB (albumin): PMID 19904202, 22319611, 24461170, 20460840, 20459849, 24321570
- AKR1B1 (aldo-keto reductase family 1 member B): PMID 19963209, 21684320, 22383503, 24910335, 22752168
- STAT1 (signal transducer and activator of transcription 1): PMID 22416081, 21303487, 24058797, 20013324, 20949125, 20949125
- TAS2R62P (taste 2 receptor member 62, pseudogene): PMID 23541981, 23344974, 24451376, 23735899, 23836560, 20235118
- ARID4B (AT-rich interaction domain 4B): PMID 24282351, 22750517, 20149231, 22189890, 22332087
- TNF (tumor necrosis factor): PMID 20028391, 20694980, 21130816, 21152388, 23147180, 21605007
- LYZ (lysozyme): PMID 22528501, 23568518, 20637318, 22307019, 24681316
- IL4 (interleukin 4): PMID 20392476, 23355881, 23825558, 21383242, 20683900
- PAH (phenylalanine hydroxylase): PMID 23296365, 23017206, 21676636, 24018009, 21615132, 20667834
- DDR2 (discoidin domain receptor tyrosine kinase 2): PMID 21776385, 22143770, 21464208, 22236206, 24903749, 23735899
- HBB (hemoglobin subunit beta): PMID 24871270, 23867524, 24698734, 23350769, 23240411, 20459849
- STAT3 (signal transducer and activator of transcription 3): PMID 20086094, 20443077, 20949125, 24192293, 21508089, 20038197
- ATP8A2 (ATPase phospholipid transporting 8A2): PMID 20429931, 22658750, 20936789, 20018597, 24914967, 23313804
- YWHAG (tyrosine 3-monooxygenase/tryptophan 5-monooxygenase activation protein gamma): PMID 21149621, 22625429, 22180010, 22180010, 22180010
- GCH1 (GTP cyclohydrolase 1): PMID 20668943, 20947531, 23991017, 21839840, 21261288, 19913839
- RPS6KB1 (ribosomal protein S6 kinase B1): PMID 22357161, 21406616, 23551944, 20473536, 24405715, 24168310
- MTG1 (mitochondrial ribosome associated GTPase 1): PMID 22644647, 23984384, 22325949, 24914967, 21163945, 23375473
- SHCBP1 (SHC binding and spindle associated 1): PMID 21956553, 24884360, 22622644, 20480387, 24657198, 23017408
- MTOR (mechanistic target of rapamycin kinase): PMID 21148113, 21289204, 21406616, 21775557, 20139179, 20844186
- DECR1 (2,4-dienoyl-CoA reductase 1): PMID 24152169, 20434540, 24167716, 21672638, 20235118, 24589337
- ACP1 (acid phosphatase 1): PMID 22698963, 21799000, 22007620, 24699139, 20494825, 23103841
- LCP2 (lymphocyte cytosolic protein 2): PMID 20847203, 20460647, 22207134, 22898186, 20661443, 23293025
- LDHA (lactate dehydrogenase A): PMID 24032682, 23202304, 23949992, 22752168, 24447814, 24127682
- DDC (dopa decarboxylase): PMID 21789483, 23059975, 23059975, 23204519, 24459773, 24409310
- TRAPPC9 (trafficking protein particle complex subunit 9): PMID 23829454, 22385355, 20171734, 24094226, 23314490, 24751667
- VEGFA (vascular endothelial growth factor A): PMID 24155921, 22797318, 20233948, 20962896, 20962896
- SULT2A1 (sulfotransferase family 2A member 1): PMID 23530057, 22823427, 20460647, 22207134, 22898186, 22898186
- CASR (calcium sensing receptor): PMID 21252045, 21252045, 20876097, 22778254, 23531616, 22495587
- IRF6 (interferon regulatory factor 6): PMID 21918188, 23543661, 24420921, 24176194, 24377609, 24377609
- ITPR3 (inositol 1,4,5-trisphosphate receptor type 3): PMID 21501587, 23650607, 23650607, 22207335, 22207335
- EIF4A1 (eukaryotic translation initiation factor 4A1): PMID 20804462, 22215651, 20139179, 23283505, 24405715, 24405715
- F9 (coagulation factor IX): PMID 21695046, 24303840, 20528846, 25071597, 25071597, 20414794
- NDUFA5 (NADH:ubiquinone oxidoreductase subunit A5): PMID 24706851, 20658209, 20477886, 21672638, 22798354
- SOD1 (superoxide dismutase 1): PMID 22323738, 21642471, 20385392, 21496827, 19917604, 20972222
- ERBB2 (erb-b2 receptor tyrosine kinase 2): PMID 23924037, 22332369, 20554779, 24454709, 22059994
- PRSS3 (serine protease 3): PMID 22545408, 22356686, 21376095, 20401735, 20345903, 21920720
